Gene set: Peptidyl-serine Modification (GO:0018209)
Species: Homo sapiens
Database: Enrichr library GO Biological Process 2026
Set type: genes annotated to a Gene Ontology biological process
Resource: http://www.geneontology.org/

Genes (34):
PRKDC, STK4, TGFBR1, PRKCD, TLK2, SRPK2, LMTK2, CSNK2A1, UHMK1, GSK3B, TTBK2, HIPK3, MAPK8, CDK5R1, CDK2, NEK6, BRSK1, RPS6KB1, MAP4K1, TNKS, ROCK1, MBOAT4, AKT1, STK39, TBK1,
MORC3, AURKA, ULK1, HIPK2, PRKX, IKBKB, PCK1, PDK3, SMG1
